retinoic acid 4-hydroxylase activity
Gallus gallus, Gene Ontology annotations

Catalysis of the conversion of retinoic acid to 4-hydroxy-retinoic acid.

Identifier: GO:0008401
Parent terms: is a monooxygenase activity; is a oxidoreductase activity, acting on paired donors, with incorporation or reduction of molecular oxygen
Child terms with annotated genes: all-trans retinoic acid 4-hydrolase activity (1)
Aspect: molecular function
Evidence codes: IDA direct assay; IEA electronic annotation

Genes annotated directly (4):
- CYP26A1 (cytochrome P450 family 26 subfamily A member 1): enables, IDA PMID:10588879; IEA
- CYP26B1 (cytochrome P450 family 26 subfamily B member 1): enables, IEA
- CYP26C1 (cytochrome P450 family 26 subfamily C member 1): enables, IEA
- CYP2W2 (cytochrome P450, family 2, subfamily W, polypeptide 2): enables, IEA
